ataxia telangiectasia-mutated (ATM) signaling pathway
Homo sapiens, Rat Genome Database Pathway Ontology annotations

The ataxia telangiectasia-mutated (ATM) serine/threonine kinase mediated signaling plays a major role in the response to DNA double strand breaks (DSB). Following lesion sensing by the MRN complex, ATM gets activated. Active ATM phosphorylates itself and targets resulting in triggering of  DNA repair, cell cycle checkpoint and signaling pathways. While ATM signaling is best documented for its role in DSB responses, evidence accumulates that it functions in a range of other, DNA damage unrelated, responses.

Identifier: PW:0001361
Synonyms: ATM signaling pathway
Parent terms: is a serine/threonine-specific kinase mediated signaling pathway; part of DNA damage response pathway
Evidence codes: TAS traceable author statement

Genes annotated directly (39):
- RNF168 (ring finger protein 168): TAS PMID:21533982; TAS PMID:24326623
- RNF20 (ring finger protein 20): TAS PMID:23532176
- BAZ1B (bromodomain adjacent to zinc finger domain 1B): TAS PMID:24002223
- KAT5 (lysine acetyltransferase 5): TAS PMID:21533982; TAS PMID:23532176
- VCP (valosin containing protein): TAS PMID:24002223; TAS PMID:24326623
- UBR5 (ubiquitin protein ligase E3 component n-recognin 5): TAS PMID:24002223
- RAD50 (RAD50 double strand break repair protein): TAS PMID:21533982
- RNF8 (ring finger protein 8): TAS PMID:21533982; TAS PMID:24326623
- USP16 (ubiquitin specific peptidase 16): TAS PMID:24002223
- PPP4C (protein phosphatase 4 catalytic subunit): TAS PMID:24002223
- MRE11 (MRE11 double strand break repair nuclease): TAS PMID:21533982
- TRIP12 (thyroid hormone receptor interactor 12): TAS PMID:24002223
- BRCC3 (BRCA1/BRCA2-containing complex subunit 3): TAS PMID:24002223
- USP44 (ubiquitin specific peptidase 44): TAS PMID:24002223
- MDC1 (mediator of DNA damage checkpoint 1): TAS PMID:21533982; TAS PMID:24002223
- PIAS1 (protein inhibitor of activated STAT 1): TAS PMID:24002223
- RNF40 (ring finger protein 40): TAS PMID:23532176
- EYA1 (EYA transcriptional coactivator and phosphatase 1): TAS PMID:24002223
- PPP5C (protein phosphatase 5 catalytic subunit): TAS PMID:21533982
- RNF4 (ring finger protein 4): TAS PMID:24002223
- PWWP3A (PWWP domain containing 3A, DNA repair factor): TAS PMID:24326623
- RIF1 (replication timing regulatory factor 1): TAS PMID:24326623
- PPM1D (protein phosphatase, Mg2+/Mn2+ dependent 1D): TAS PMID:21533982; TAS PMID:24002223
- OTUB1 (OTU deubiquitinase, ubiquitin aldehyde binding 1): TAS PMID:24002223
- PSMD14 (proteasome 26S subunit, non-ATPase 14): TAS PMID:24002223
- KDM4A (lysine demethylase 4A): TAS PMID:24002223; TAS PMID:24326623
- UBE2N (ubiquitin conjugating enzyme E2 N): TAS PMID:21533982; TAS PMID:24326623
- BRCA1 (BRCA1 DNA repair associated): TAS PMID:24326623
- RBBP8 (RB binding protein 8, endonuclease): TAS PMID:24326623
- H2AX (H2A.X variant histone): TAS PMID:21533982; TAS PMID:24002223
- ATM (ATM serine/threonine kinase): TAS PMID:21533982; TAS PMID:23532176
- PIAS4 (protein inhibitor of activated STAT 4): TAS PMID:24002223
- EYA3 (EYA transcriptional coactivator and phosphatase 3): TAS PMID:24002223
- PPP2CA (protein phosphatase 2 catalytic subunit alpha): TAS PMID:21533982; TAS PMID:24002223
- USP3 (ubiquitin specific peptidase 3): TAS PMID:24002223
- PPP6C (protein phosphatase 6 catalytic subunit): TAS PMID:24002223
- L3MBTL1 (L3MBTL histone methyl-lysine binding protein 1): TAS PMID:24002223; TAS PMID:24326623
- TP53BP1 (tumor protein p53 binding protein 1): TAS PMID:24326623
- NBN (nibrin): TAS PMID:21533982
